Factor: RUNX3 (RUNX family transcription factor 3) (part 1 of 3)
Species: Homo sapiens
Database: GTRD 20.06
Method: at least one ChIP-seq meta-cluster of the factor in the promoter, -1000 to +100 bp from the transcription start site

Bound genes (8482):
MIR5188, SLC9A1, ZNF142, ELN, ZNF37BP, AL137779.1, POLDIP3, PSMC1, LINC02068, NOLC1, RHOT1, ENSG00000256594, FTH1, AL157392.3, DRAP1, BTK, ANKS3, KCTD11, PRKACB, ENSG00000225720, AL160291.1, CEP41, MLXIP, KLC1, PPP1R14B,
ENSG00000268230, FIS1, NAA20, TRIM23, SLC30A6-DT, LINC02980, ENSG00000261514, STIM2, ABCD2, DCTD, MPND, TOB2, HEXIM1, FOXM1, ANKRD53, ENSG00000279613, ENSG00000248996, ANO3, MOB3C, UBE4B, PA2G4, SPATA4, BRCA1, STMN1, RCHY1,
KCNJ2, RTL8A, BOD1L1, LERFS, HS6ST1, VTRNA1-3, LINC00652, CD69, LOC124900375, CTR9, ENSG00000260093, RNF19A, ARHGDIB, BSG, LINC01191, AASDH, SNRPG, AP003419.3, RPS26, DEPTOR, ZMYM5, CNNM2, WDR59, ABHD17A, NUP214,
ENSG00000237590, RNA5SP158, CERS5, KDM4A, HIRIP3, CSAD, BSN-DT, GADD45A, MCM7, TRIM52, EXTL1, MGRN1, ZNF768, RGS9, PHOSPHO1, USP3, STBD1, AC004223.2, EMC1, GALK2, IRF5, LSM11, CCT2, FTSJ3, GSTCD,
AC022726.2, SLC12A8, SPG11, C2orf92, PHKB, AKAP1, APOBEC3B, NOX1, NUTM2A-AS1, CHAC2, TC2N, MDM4, P2RY12, SPCS3-AS1, NARS2, RPL34P6, AC078828.1, ENSG00000280022, AOAH, GOLGA8A, MRPS26, SPTB, RNH1, BOLA3, RPE,
NAP1L1, IL36G, LUC7L, PDCL3P6, SH3RF2, CLN3, KRT18P31, IER2, COA6, PPP4R3A, METTL16, KIAA1217, TIMM22, FMC1-LUC7L2, ANP32E, GRAMD1A, DHFR2, DIP2C, PHLPP1, PURB, DNAJC18, HAVCR2, WDTC1, ERRFI1, FANCI,
SEC14L1, ARHGAP10, USF2, ENSG00000236008, AC073964.1, LOC101929270, MYLK3, NLRP3, BIN3, IMPDH2, ENSG00000258704, ENSG00000229048, VPS45, UBE2V2, ZDHHC1, CRABP2, ANKIB1, ENSG00000278998, TXNDC17, RBM25, SPRY2, ENSG00000277828, KIF9, PHC2, ENSG00000203709,
VIRMA, SP4, PSMD11, ATG7, MYO9A, PEBP4, PRPF40B, RPL24, MARF1, LIN7C, BCAR3, ENSG00000249738, NDUFC2-KCTD14, NINJ1, GNAS, ZNF418, TAFAZZIN, POMT1, SDCCAG8, WDR37, AP003031.1, AC005537.1, P2RY10, TAFA2, AC004817.1,
GABPB1, CCL25, CWC22, SNX18, FLVCR1, FBXO34-AS1, LLGL2, PKD2, ZKSCAN4, TNNI2, AHSA2P, PCBP4, VGLL2, TRAJ41, ENSG00000242337, SAC3D1, CTSC, CEACAM1, TTLL4, AP3M2, ALDH6A1, NOC4L, RMI2, NSMAF, LRRC56,
MASP1, SLC35D4, PPP1R3E, EIF5A, SDF2, NOP56, ENSG00000279300, ZNF224, CKLF, ENSG00000240216, INTS6-AS1, ENSG00000202360, SNRNP70, AC020910.5, NR1I2, VRK1, AC091212.1, ENSG00000278324, AP004609.3, COMTD1, ENSG00000228144, ENSG00000260828, NDUFA11, ENSG00000242262, PPP1R16B,
ENSG00000234784, MAFB, AFDN, RNU5F-7P, LDC1P, UTRN, PLS1, AC007601.2, NUS1, INTS15, ARHGAP15, ENSG00000154874, GPR108, AC008764.6, ENSG00000260031, EOLA1, ENSG00000258790, ENSG00000245958, FRYL, PREP, CLSPN, PARP16, AC022509.4, ENSG00000254732, ENSG00000235371,
WAPL-DT, SLC38A2, GRM7-AS3, ACYP2, RHOB, ABLIM1, SORBS2-AS1, INCENP, TASOR, NMRAL1, MADD, ADGRD1, FBXO43, LINC01547, LOC100421468, GREM1, ENSG00000234283, LARS2, PDE4A, ALG1L9P, E2F7, MIR7974, TBC1D8B, ENSG00000248925, ENSG00000245904,
ADAT2, BCL2, SMAD7, PTAFR, ZNF736, TAB2, PDCD4, ENSG00000241146, STAG3L5P, USP3-AS1, GSPT2, DRC12, TNFSF8, RNFT1, MTHFD1L, DZIP3, SNX19, SLC30A9, PRDM11, GPR107, LINC01962, TNRC6C, PRDX5, LOC100128770, TNFRSF10B-AS1,
CAP1, MAPK11, IGLV1-47, TBC1D30, UST, TRAJ59, EIF3K, AL158817.1, ACTR6, TNFRSF10C, LRRC58, ENSG00000277602, SEPHS1, MARK2, PINX1, MIX23, YY1, ENSG00000272762, AP005120.1, AMPD2, MIR4674, DAZAP1, GSPT1, GPSM3, ENSG00000186854,
GTPBP1, MGME1, AC007106.1, MX1, SAA1, AP2A2, AC211476.2, ENSG00000214145, MYO5B, CHSY1, RFXANK, TK2, LOC105371062, OGA, PCBP1-AS1, DOK1, METTL27, SF3B6, HYPK, CCP110, ZNF547, TEX15, MGAT5, MRM3, CCNY,
ENSG00000269921, ENSG00000229498, SIX5, TPH2, FANCA, SIPA1L1, NRDC, ENSG00000213172, ENSG00000227486, TMEM91, CUL4B, SON, COPA, BTG1, C19orf47, CCDC71, NBN, WDCP, TLR6, PRRT3, RPUSD2, SVIL, LZTR1, SPIRE2, SMC5,
NDFIP2, MAPK7, HERC3, RNU6-107P, TMED7, MOCS2, ENSG00000267179, LINC01431, PSMB10, ACAD9, RNA5SP221, ABL2, FAM110A, APPL1, PCCA, SHOC1, LRIG3, CEP57L1, STX6, RAD1, ENSG00000274322, ENSG00000236269, HP1BP3, TMEM208, GATC,
ERMP1, PRMT9, SNRPA, ITPKB, ISLR2, ENSG00000248121, ENSG00000246250, SNORD43, ENSG00000231770, ENSG00000259003, GLTP, MYO7B, PDE2A, ENSG00000235021, DHX37, COA6-AS1, CXCR4, AL732314.6, AC004449.1, PUM3, CMA1, RPL18A, ZNF610, IFNGR1, XKR6,
RNU6-1073P, ENSG00000182057, DGAT2L6, AL590714.1, MBP, RAD51AP1, RPL34P22, ENSG00000231978, LDLR, PAFAH2, CLASP2, PDCD5, MRPS25, PGM2, ABRACL, AP001189.5, STK11, RNF157, AC012213.4, DPY19L4, CSMD3, GPR137, ENSG00000273137, ETV6, ENSG00000217801,
DERL3, RNU4ATAC18P, KCNMA1, HAMP, PANK2, KLHDC8A, TEX53, PCDHB3, AC021860.1, ZNF347, NKAPP1, PCGF3, SLTM, AC084125.3, SMIM14-DT, SLC31A1, KIF21A, RIMS2, ST6GAL1, AC064805.1, ENSG00000257767, LINC00471, ENSG00000225650, PSME2, FIRRM,
REEP3, ABCA6, ADD3, IAH1, MON2, TTC1, ENSG00000267265, PPIP5K2, PPP2R3C, HLA-DMB, RNA5SP19, RFFL, PARP3, AP001496.1, TTC12, SKIDA1, LINC01102, PCED1B-AS1, AC117500.3, MED23, ENSG00000225914, ENSG00000272192, GDF9, RABL2B, ZNG1E,
CH25H, DYNC1LI2-DT, AC002470.1, DSCR9, SNAP47, ZFP3-DT, TBC1D13, HDAC10, ENSG00000064489, TCFL5, AP001372.1, RSRC1, MRPL22, ENSG00000174840, MAN2A2, ENSG00000234174, FAF2, SHMT1, ZNF805, PET100, RNU7-10P, MICAL1, DOK7, CNOT8, SF3B5,
AC004895.1, NKILA, DFFB, MAGOH-DT, CREB5, ZSWIM1, UBE2V1P4, LINC01864, CNOT9, LINC00680, DNAJC25-GNG10, RNU1-119P, INPP1, WDR73, ENSG00000251550, LEKR1, PDZK1, MRPS31P5, ZNF821, PNMA8C, RNFT1-DT, GEMIN5, SRRD, DGKI, LRRC41,
AL158801.3, TMPO, ENSG00000279853, ZPBP, TJAP1, COX20, ZSCAN5A-AS1, UBE2E1, GFM2, ENSG00000270708, ENSG00000251445, PACC1, PALS2, INTS6, ENSG00000227036, PREX1, LOC101929268, AJ003147.2, MIR4796, ITFG2-AS1, ASB10, DUSP7, PSD3, ENSG00000214369, DSE,
FABP4, DNM1, ADAMTS17, SLC6A6, GORASP2, DNTTIP2, ENSG00000276185, TMEM222, ABCG1, APC, ENSG00000276991, ENSG00000167774, ENSG00000144785, PPP1R12C, KNL1, CLN5, SLC39A3, MRPL43, MAEA, AC091132.2, SCML2, PGM3, PLEKHM1, LINC01258, ENSG00000144455,
IPCEF1, AL020997.2, SOAT2, AC090527.3, NOP58, ENSG00000261823, APBB1, ENSG00000235522, TOPBP1, NFX1, CARS2, AL365434.1, SCARA5, RRP8, NABP2, DOCK7-DT, DLX2-DT, ATP13A2, DOCK11, CHAC1, SNX5, KDM5C, ATP2C1, ODAD1, MHENCR,
ARHGEF9, LINC02366, PHRF1, RNVU1-34, EDEM1, ENSG00000216657, CCDC152, SH3BGR, IL6R-AS1, PRDM10-DT, MAK, LARP7, LINC01128, ENSG00000270136, ZNF25, AC098934.4, SLC35B3, AC068189.1, PDS5A, ARF1, TSSC4, LOC100652758, KIAA0319, EVPLL, ATF6,
SLC51A, ENSG00000231424, FABP5P5, SCAI, EBP, NUCB2, NEK1, ASAP1, SNHG33, TMBIM4, PCBD2, ENSG00000280166, EP300, TRAK2, PYURF, KCNK17, CFLAR, ENSG00000244086, AUP1, SLC9A9, PFN3, AL359915.1, LRRC27, ARHGAP21, CFL2,
FRS3, RPS19, VGLL4, MOK, ELF2, ENSG00000166848, DDX60, BEND3, CDC25A, PHF20L1, SNAPC4, TACR2, ENSG00000213160, FOXK1, CCDC57, SLC9C2, ARHGEF2, KCNQ1OT1, STX11, TRIM65, ACSF3, FAM135A, KMT2D, CDC37, DNAH17,
FAM234A, ERICH1, TSG101, AL645939.4, HJURP, CHD8, RNF41, ENSG00000241228, GTF2A2, CD101-AS1, RNU6-522P, ENSG00000231840, EPHA2, USP28, ENSG00000254014, INPP4B, ZNF571, AP005131.2, NSUN4, ICAM1, NEK2-DT, PDHB, HROB, DUS3L, AP000254.2,
DDX49, GPR37, STAM, RBBP7, AL513412.1, CAAP1, RRM2B, KCTD10, ADAMTS13, AC079171.1, ST3GAL2, HYCC1, PDK2, C21orf91, TUBGCP6, ENSG00000280214, CSTF2T, TFB2M, FLYWCH1, SCP2, RHOQ, LIPA, MPRIP, ENSG00000213297, CAB39L,
PIMREG, PPP1R9B, AMACR, CCDC125, SULT1E1, LINC01399, TPX2, DHDDS, MIR7-2, NINJ2-AS1, SRR, SETD3, CAMK2D, TRAJ42, ABCA7, GZF1, PPP2R5C, ENSG00000236993, NFKBIL1, RNU4-75P, CCNA2, APH1B, MIR298, ATMIN, HLA-DRB5,
RNU5B-1, AC073288.2, ISG20, UQCRFS1-DT, BTG2-DT, HPS5, ENSG00000279212, RUNX3, DYNLT2B, AC027682.3, PSMC5, SCRT2, NUSAP1, BUD31, BX284668.6, SLC35F5, MED18, DNAI1, ENSG00000232202, PXYLP1, VIRMA-DT, DDB2, RFX7, CTNNB1, VAC14,
CTNNA1, THBS4, DCUN1D2, ENSG00000244668, ENSG00000215790, MRPL10, RPL17P33, GNA13, RNF138, AC006483.2, GPRC5C, UBFD1, CDK11B, DNAAF11, ENSG00000203441, ZBTB4, OAS3, BTNL12P, RNU4-2, PRKAR1B-AS1, ZNF592, MANSC4, NOC2L, AL121944.1, AC109347.2,
SLC25A51, NAXD-AS1, LY86, ENSG00000248161, C11orf98, ENSG00000260608, SOCS5, TBL3, HS1BP3, XPO1, PARPBP, MIR181A2HG, CCZ1, CRX, KMT2C, LOC105375875, AL354707.1, MIR153-1, AP001180.2, KPTN, HLA-DQA1, SNX16, RPL8, HMGN4, CD63-AS1,
DDX19B, PDZD7, ICAM3, AC133550.3, FAM162A, AC107074.1, RPS29, AC011498.3, AC100778.3, AC008914.1, IL23A, GALNS, ZBTB37, ENSG00000169093, ELOA-AS1, LINC01348, UAP1, Z83851.2, NDUFS7, MAN1A1, MSC, TOP2B, REX1BD, NUFIP1, POLE,
HMGXB4, DGUOK, SH3BP5L, TMEM127, ENSG00000279469, PFKFB2, AL031432.3, GADD45B, BOD1, MS4A1, UIMC1, HSPBP1, NFE2L1-DT, ENSG00000273217, TRAK1, PVT1, DOHH, TMEM50A, HPS4, ELP2, CCDC14, NFYC, TIPIN, CD3E, ENSG00000258325,
ENSG00000261220, PIK3C3, RFWD3, MYL12-AS1, PRMT5, VPS9D1, SPRING1, AMN1-AS1, ZNF579, FAM3C, SEPTIN7P1, DHPS, MIR620, C14orf93, ENSG00000267519, DDX19A, SLC35A2, ITGB1, MAP3K13, RNY1, MGST3, PCID2, TLN2, NET1, MAP1S,
RAE1, MICOS10-DT, TGM5, RAD9B, DIRC3, LINC02615, AC090360.1, FKBP2, LOC124904411, HCAR3, SLC50A1, C1GALT1, ENSG00000261416, SMC3, PIF1, SIDT2, ZNF559, AGAP3, SLC6A4, ENSG00000240050, RTN4, RPS15A, LAMTOR3, MIR548AC, NCBP2,
AC084864.1, RNU6ATAC, POC1A, RESF1, DPH5-DT, MOGS, LAMTOR5, UTP3, MIR3913-1, MIR186, ENSG00000260735, DIAPH2, AC001226.1, SPOP, DTL, MRPL15, ADCK5, HECTD1, EPM2A, EEF2, ENSG00000258457, ENSG00000246889, METTL13, ABCA3, UBAP1L,
KATNB1, ZNF45, SLC25A46, MIR7-3HG, ENSG00000272086, AL358472.3, TMEM97, PTCH1, RAB5B, DBN1, ENSG00000244560, LSG1, MYL12A, HTR1A, SLC2A3, CCDC92B, PKIG, CA13, NADSYN1, GTF3C2, ENSG00000258777, DCBLD2, LINC01485, LYRM4, SPIDR,
SBDS, AC068205.1, AC008280.3, OSBP2, NLRP1, ENSG00000235237, DNAJC7, CYTIP, AC006111.1, ENSG00000272721, NFATC4, SRPK2P1, ZBTB7C, SGO2, RPS20P28, ARMC9, DPH7, IFT46, MIR3613, SFXN5, CEBPZOS, GMNN, ATP1A4, C1QTNF3-AMACR, ZNF101,
MPHOSPH9, CSF1, AKAP17A, RNA5SP206, EMP3, ENSG00000196295, AC093915.1, LINC01460, INAVA, SYMPK, AC004908.2, YIPF2, AL590867.1, SF3B2, HAT1, RUFY4, RPGRIP1, P4HA1, RBBP9, ENSG00000279691, RNU6-826P, ENSG00000260101, ENSG00000257327, AC090692.1, ORC3,
RNU6-1299P, SORBS2, SEC23A, SRP72P2, KLK10, TDRD7, SLC48A1, FKBP11, TMEM140, ATXN7, LOC100128655, ZNF587B, KHDC1, ZNF426-DT, ZCCHC7, ENSG00000249743, RNF166, FGF14-IT1, CELF1, LST1, LINC00184, ENSG00000274562, MIR194-2HG, SCARB2, EFNA4,
EDEM3, PRPF40A, ENSG00000256377, VCPKMT, VWA8-AS1, KRTAP12-5P, VCAM1, TADA1, CCDC88B, AMD1, FBRSL1, MIR1207, RAP2C, ZMYM1, AL358933.1, PET117, CCDC194, C8orf33, ELN-AS1, PEX6, HLA-DMA, P3H3, FGF18, MRPL11, RPL21P2,
MANCR, Z97653.1, STRADB, CEP57, TSPAN18-AS1, UROS, MSRA, TLR5, PGRMC2, ORAI3, TOR3A, CAB39, IDO1, PPP4C, PIGM, PEX1, SYNCRIP, ENSG00000245526, GDI1, GINM1, ENSG00000251298, DOCK4, ANKRD13D, EPDR1, ZNF140,
AC005256.1, NOP14, MUL1, RAG2, NGDN, SAR1B, ENSG00000253981, WDR11-DT, LOC101927608, UBE2Q2, CTNS, ZNF638, BNIP1, RNU6-268P, GPALPP1, ENSG00000264187, ACAT1, NCOA3, RARS1, CPOX, ENSG00000250634, LAMTOR5-AS1, DIS3L2, ARFIP1, SGK1,
HCCS, DGKA, GLUD1, AL731577.2, ENSG00000214027, SEPTIN2, ATP5PF, RNU2-37P, MISP3, ITCH, CGB2, TRNAU1AP, PRRC2B, TMEM277P, PFN4, SMG9, GPR160, ENSG00000273297, MAD2L1BP, KDM3B, CPD, JAKMIP1-DT, DYRK3-AS1, KLRK1, MAT2B,
MADD-AS1, THBS3, EXD2, AP001625.2, TEDC1, KCNQ2, MARCHF6, AP001469.3, BEND6, TTLL12, ENSG00000231544, H2AJ, LIN52, HILPDA-AS1, ENSG00000267375, ANKRD55-AS1, UNC5C, SCG5, ENSG00000216621, HARS2, ENSG00000214534, PCDHGB7, TLCD1, EIF4E3, PHF7,
F2RL3, CENPX, CYB561, PARP8, ZNF608, KCNC3, CCNJL, LINC01091, FBXO34, MANEAL, JCHAIN, SLC43A2, AL136369.2, MSANTD2, LOC100421173, ENSG00000214772, DPP4, WHR1, YBEY, MCC, DOLK, RN7SL820P, L3MBTL2, ENSG00000237380, CPSF2,
NOL4L-AS1, HEXB, R3HDM2-DT, CDKL1, LINC00467, NME7, MAGOHB, NDUFA12, MYBPH, AL033528.2, SPAG1, H3P33, AC011731.1, AP1G1, ENSG00000230138, TMEM101, WDR24, RPL4, HSD11B1L, SUCLG1, MCOLN1, INTS13, KRABD4, MPG, EMC3,
PIK3R2, LOC105370489, VDAC3, LIMS1, FOCAD-AS1, SNHG5, TMSB10, LGALS1, ENSG00000267532, QKI, PEX12, ENSG00000258256, AC021422.1, CCSER1, PARK7, ENSG00000272734, CARD8, PPIL2, VPS13D, ZDHHC18, CASP8AP2, BMPR2, LINC03034, TSPAN11, BCAP29,
ENSG00000181227, ANKS1A, C1orf105, EFCAB13, ING1, LMTK3, LOC105371734, XXYLT1-AS1, ENSG00000270330, ZSCAN21, ZNF48, DPY19L3, ENSG00000258311, FAM219A, LOC124901990, ENSG00000258881, LOC124902923, RBCK1, PHF21A, RHOXF1-AS1, AL450468.2, NELFA, ZNF385A, MRPL32, PIGV,
AC006449.6, P2RY11, CLTB, HOXC10, TMEM121, PAN2, GLG1, ZER1, ARHGEF39, RPL37A-DT, DYNLT1, RNU7-26P, ANKRD24, DUSP22, TPP1, SVOP, MLLT3, BORA, ENSG00000188002, LINC01229, C10orf95-AS1, ENSG00000271538, PMFBP1, CFAP298, ENSG00000238166,
RNGTT, CALM2, OSBPL8, AC007834.1, ENSG00000263237, RPP14, GRM8, ZKSCAN3, CALHM6, SELPLG, ENSG00000204709, NDUFC2, STOM, TMEM45A, H2AZ2, ACER2, RAB14, SEMA4D, WDR45B, ENSG00000226570, YJU2B, MGP, ENSG00000248249, DLGAP5, KLRK1-AS1,
TNFRSF17, ENSG00000004866, ENTPD6, SAMD13, PRSS55, VAPA, ENSG00000249216, ENSG00000275942, TMC4, NAA16, ENTPD1, PEX3, FOXN2, ZC3H15, CCL4, TOMM22, EFNA5, ENSG00000236200, PNRC1, LGR6, TREX1, RN7SKP114, ENSG00000267858, RCOR1, STARD3,
LOC124905170, GABRB2, UBA6, PRICKLE2, ENSG00000243501, EARS2, JPT1, LINC01152, SPOCD1, AKTIP, RNF10, GSK3A, C16orf54, SLC27A4, SLC9A6, SNTB2, FBXO11, ZC3H6, IL10RB, NDUFB10, FKBP8, RANBP2, HNRNPC, IGLV1-36, AC108102.1,
WRNIP1, SHISA5, C2CD5, IFT172, CCDC25, AC007991.3, MESD, UBE2O, NUCLEOLIN, GPN1, STX3, TNRC18, ENSG00000240875, DNAJB6, LINC01095, SLC7A5P1, KIF23, MTUS1, FEZ2, TMPPE, WASHC2A, OS9, KCNH4, RNU2-6P, WDR5B,
LTO1, ENSG00000251151, SLBP, SNUPN, C5orf22, SLX4IP, ALCAM, ZNF280C, TMEM183A, ARAP1, ATP5F1D, HSD17B6, BICDL1, AC090572.3, PMM1, SNORA18, ACAA1, ENSG00000228242, INTS7, AC099541.1, PLEC, ACOX1, INTS12, MTO1, GALNT4,
STK10, AC104365.3, SEMA6A, MAD1L1, PGGT1B, CHD1, METTL23, TBC1D31, POLRMT, AC074286.1, PRPF3, AC007656.2, IL40, ENSG00000281501, FBXO15, AL158832.1, PSIP1, ATP8B2, FCGRT, MIB1, RPS26P21, DHX32, ENSG00000224758, FAM181B, PTK7,
ENSG00000237879, PPP3CC, BRD4, RBM33, CYP27A1, RBIS, RN7SL623P, ENSG00000267582, MED30, SPATA7, GPATCH11, ZCCHC24, LINC02909, PHC3, SETP11, ENSG00000253133, CDK11A, PPFIBP2, AL359182.1, TMEM198B, COPE, DDHD1-DT, SPN, AKIRIN2, HK2-DT,
DNAJB4, PTGES2, INTS14, GAS5, ENSG00000180385, C11orf24, RNU4-26P, TIA1, DNAAF19, ABHD14B, CILK1, CMTR1, NCKAP1L, ENSG00000263293, MISO1, TRIP12, CLNK, RRAGC-DT, EDN1, HIRA, RPS25P7, AC092354.1, PTBP3, CUTA, NIFK,
MIER2, MIR4522, CD160, SYNE1, M6PR, TMX4, MISFA, NEIL3, ENSG00000235988, CTTNBP2, AC104389.5, KIDINS220, PLAC1, FNDC5, RN7SKP127, RNU5E-4P, ZNF213-AS1, AL139412.1, TNFAIP8, ENSG00000233170, EXOC5, AC026202.3, CYTOR, PPP1R11, TUT7,
LINC01353, DPM2, RNF31, EFNA3, EVI2A, ENSG00000272523, LPGAT1-AS1, COPS4, SH3KBP1, COL19A1, JUN, ZNF33A, CEBPE, KIAA0319L, GPATCH4, SNORA21, RGL4, ENSG00000248295, ABCC12, ENSG00000244061, PTCRA, AL353681.1, ZNF205, ENSG00000279539, ENSG00000280304,
ZNF76, RPL15, ENSG00000215154, UPF1, RNU6-883P, SFT2D3, PGK1, MANBAL, IGBP1, TNFRSF21, TRMT61A, ENTPD3-AS1, LACTB2-AS1, HMBOX1, LIPT1, H2AC11, FAM204A, TRAV5, RIPOR1, KIAA1143, TMEM68, GART, COMMD5, LINC02458, ENSG00000239793,
VOPP1, SHLD3, NFATC1, SNX7, LOC124900212, AL645465.1, SRGN, FBXL19-AS1, STX10, ATP6V1E1, AC016257.1, ENSG00000272967, EIF4A1, ENSG00000280167, MIR3199-2, C10orf143, ATP2B4, ANGEL1, SLC71A3P, ARIH2, ZUP1, CALCOCO2, ZNF620, RPL6, FBXL9P,
KARS1, ERCC6L2, ENSG00000239280, ENSG00000279620, CASP8, IQCE, ATG13, OGG1, CFAP184-OT1, KPNA1, CRNKL1, KTI12, WASHC2C, ENSG00000276960, PER2, ELOC, TAF1, PARP1, KRIT1, TIAL1, ENSG00000240006, HSD11B1, FOS, RHOF, HSD17B12,
LINC02709, AL355472.2, SLC44A1, ENSG00000223508, PTX3, AP001178.1, LOC124909376, OXSR1, AL662844.4, RDM1P5, NDUFS2, AC108693.2, SCAMP1, GATAD1, ENSG00000261553, SLC33A2, AC134682.1, ID2-AS1, MTCH2P2, LOC105373888, CUL2, ZNF561-AS1, TBX21, ORC5, ENSG00000170647,
PHF23, TRGVB, PPP3CB-AS1, UBQLN2, DMKN, GOLM2, ATP6V0D1-DT, EID1, TRGV1, ENSG00000236352, RTCA, SLC16A7, TTC5, ZNF480, ZNF692, PHB1, RCC2-AS1, AURKA, AP001107.5, RNVU1-19, HCG22, BRMS1, AC092120.1, NF1, ADRB1,
APTX, DDX41, THAP1, RUVBL1-AS1, DDX19A-DT, RIOK3, PLAC8, UTP23, CTDP1-DT, FMC1, GYPC, MS4A14, CORO1C, ENSG00000279799, RNA5SP55, RPL7AP74, ESR2, SHC4, ENSG00000172014, NAPEPLD, IL12RB1, MIR5087, C6orf52, POLR2J3-UPK3BL2, TFF1,
ENSG00000259171, IQGAP2, ZNF572, ZNF890P, ENSG00000232298, PTPRF, SUDS3, HGFAC, COPS8, TRMT112, THOC2, ARHGEF25, TPM4, AL451137.2, PRAME, NCF2, FNDC3B, SNRNP48, NT5C, OIP5-AS1, HCG20, PLLP, FAR2, TACSTD2, ZMYND10,
RSPRY1, LOC124900448, COCH, DMD, DARS1, DPYSL2, UFL1, ZFHX2, RPL30, MS4A7, ATG4C, UBE2I, ENSG00000223635, TBC1D22A, NOL12, DEPDC5, SPACA3, KATNBL1, ENSG00000266561, ENSG00000226853, CAPS2, MYOF, DMWD, PTK2B, RUVBL2,
ENSG00000250770, SNRPA1-DT, MSI2, POLR2J, MRPL2P1, ENSG00000253924, AC012615.1, ZNF775, RN7SL346P, NDUFS1, GLMP, RN7SL33P, FAM120B, AL117378.2, CUEDC2, SNX3, ZNF276, CHCHD2P1, ATP5PB, YTHDF1, ENSG00000259467, CRIPT, GARNL3, POU2AF3, SPNS1,
GBA1LP, DCP1B, RASSF7, IDH3B, FBXO25, BCS1L, ENSG00000272741, ENSG00000234336, RNF217, USP37, ZNF747-DT, DST, AHCYL2, PRKRA, SNORA14B, ZNF281, RPL18, E2F5, ENSG00000255835, FBXO4, FAM151B-DT, ZNF658, TTLL1, AL121845.4, EIF5B,
UFSP1, ENSG00000245552, CDYL, SAP30BP, PHIP, NOTUM, ABHD11, ITGAX, ENSG00000279368, SMIM20, C9orf72, ENSG00000249673, EIF2B5, ZBTB20-AS4, AMBRA1, PI4KA, NNT, NKAIN4, KLF5, SIVA1, UBE2G2, ENSG00000251131, MTX1, ZNF8-DT, SUPT4H1,
SARAF, SNRPC, ZNF81, RUVBL1, CFLAR-AS1, ENSG00000279430, SNORD15A, LOC124904631, ZNF550, STYXL1, MOB4, GUCD1, PCNA, AC100830.2, DLX2, TRAV8-6, ATP13A1, STUM, NEAT1, AL138831.2, ATP8B1-AS1, AP1B1, TOP3B, KLLN, EZR,
ATP6AP1, ZNF398, TFAP4, H2AC16, AC006460.1, ADGRA2, LINC02482, LOC105376314, ARL14EP, ZKSCAN2, RTN4IP1, PRR3, AL592295.4, HLA-DOA, RN7SL121P, GOT2, ZNF529-AS1, ZNF669, ENSG00000100101, AOX1, WWTR1, MCCC1, ENSG00000257718, FAM193A, CCR6,
RNU1-75P, LOC124904154, ENSG00000227133, MRPL20, SEPSECS, NAE1, MAK16, SLCO4C1, LINC01634, RBM33-DT, SFSWAP, SCAND1, MNDA, GRWD1, OXA1L-DT, CAPN8, TTF2, THSD4, RERE, ENSG00000283515, ENSG00000240579, ZNF436, RNFT2, BTNL8, LOC124900352,
PRKCB, GPR155, SLC71A2, DNAAF9, MAP3K10, SLC34A1, ENSG00000228624, GFI1, ZNF286A, TBP, KRTCAP2, ENSG00000237092, ENSG00000258230, TRIP4, PRPF31, IFITM1, TYRO3, HDGF, ABLIM3, ZNF781, DDIAS, RARS2, PPP2R5A, ENSG00000245330, NT5DC3,
ENSG00000277755, GAR1, ZNF684, AKAP13, NFKB2, CCNL1, GABBR2, CCNI2, AC025539.1, PRDX6, DUS1L, ADSS2, FHAD1, CCNI, ENSG00000254860, B4GALNT1, PIPOX, VPS26C, PRR5L, MIR532, MIR5194, CR1, STT3A-AS1, CLUH, ENSG00000262492,
GARIN5A, ENSG00000105793, ENO3, MED22, SEZ6, FAH, KCNN3, CAMK1G, ENSG00000176912, HEY2, CPNE2, ASB1, TUBA4A, BCL2L1-AS1, DBP, MORF4L2, RTEL1, LOC101929488, RNF32, ENSG00000229228, CYP1B1-AS1, CIROZ, PLCD3, GCC1, ZNF114,
SRSF2, MSH6, CYBC1, RNU6-643P, AMPD1, MYPOP, ENSG00000250299, PPEF1, PSMD5, RBM48, CD1D, UQCC6, CIDECP1, CDC42BPB, RN7SL68P, LINC03235, BBX, THAP10, ANAPC5, STMN3, STOML2, TECR, ZFHX3-AS1, IFNGR2, AL132857.1,
CDCA8, SECISBP2L, ASIC1, COQ8A, CEP120, SYT7, KATNIP, SNAPC5, FASTKD1, PTPN22, NPC1, UBR1, ENSG00000268133, ESRRA, HOXB5, AKIRIN1, ZNF8, NDUFV1-DT, MEF2C, ACAD10, NOS3, DMAC2, ZNF326, LOC124902062, ALLC,
SHKBP1, REXO4, RNY4P7, CEP44, SEPTIN9-DT, LARS1, PFDN2, NHLRC1, PDIA5, C17orf75, ZRANB3, KEAP1, ZZEF1, EXOSC10, SNX8, CLNS1A, PNRC2, TRAF3IP2-AS1, SAG, IFITM2, MIR1538, TNFSF10, HTD2, ENSG00000203761, ENSG00000267314,
ENSG00000235386, PDCD6, SH3GLB2, MATCAP2, AP002856.3, SNHG20, NUTF2, DDX21, ENSG00000158169, CEP43, NOPCHAP1, ZNF148, MIRLET7A1HG, FAM86B3P, CRLF3, AC087392.5, TPR, SPAG4, PPIG, CACNA2D4, GNG5, CPEB4, ARHGEF12, AC015849.2, NSFL1C,
PCDH12, SRP9, MTHFR, SEC13, PPP1R18, CC2D2B, GTF2A1-AS1, RILPL2, SCARF1, ZNF566-AS1, AC005841.1, SRSF6, PRO1804, SPTBN5, CCDC107, STEEP1, DDAH2, FAM187A, U91328.3, TCP11L2, RASIP1, GKAP1, NPC2, CAPNS1, NHSL2,
UBE3D, ZNF175, ENSG00000250900, ACAP2, RNF115, RNU1-52P, RASGRP3, ENSG00000259132, LOC102723690, CEP78, RN7SKP276, PAIP2B, ING4, HNRNPLL, ENSG00000280991, IRAG1-AS1, AARS1, SMAD2, CAND1, HDAC7, LINC00928, VANGL2, ERCC5, FBXO32, BIRC3,
EPHB1, TRIM41, SPATA6L, PLAAT4, FCHO2, ARMC7, MIR1302-3, ENSG00000255568, ZNF391, ENSG00000230457, CLVS1, RPS7, KLF2P2, AHRR, PPP1R12B, PPP1R3F, C20orf144, DENND1C, CBR4, ARHGAP27P1-BPTFP1-KPNA2P3, ENSG00000232874, ABCB9, AC243960.1, NEUROG2-AS1, AC051619.6,
ZBTB11, AP001412.1, ENSG00000181741, H6PD, UBE2N, CCDC77, TBPL1, FBXO24, RSBN1L, PRIM2, AC064836.3, EMG1-1, GGA3, ESPL1, TRGV5P, PPP1R2, FAM218A, RPL13AP27, SMG8, MRTFA, CFAP58-DT, RGCC, ENSG00000226944, PEX19, AC022001.2,
MIR4801, LINC03234, KRR1, ENSG00000267591, RNU7-143P, SYT17, ZEB2, RPL23AP70, ITGAM, ANO6, MCM10, TAF2, MANF, PKN1, CITED2, RALGPS1, LINC02274, BAZ2B, RPAIN, LINC02454, CD28, ENSG00000226048, PPA2, PSMC6, GABARAPL1,
RPS15AP16, GTF2F2, C1RL, PLA2G4D, PLAU, SERINC4, IER5, AC009630.2, EGR2, MRPL44, PXN, PPP1CC, SLC16A13, AGL, NACC1, ZNF767P, BNIP3, ZPBP2, TRPV3, ENSG00000260342, AP4M1, TIGIT, TSGA10, KMT2E, SIRAL2,
CLCN3, SLC25A45, TLCD5, BCL6, DPP8, SNRPB, GLUD1P3, CAMLG, RNU6-1262P, ENSG00000231712, RNU1-8P, SUPT16H, RNU4-9P, LSM7, METAP1, MIR4513, Z93241.1, PCYT1A, TYMS, TMEM217, RSRP1, ENSG00000226510, LENG8-AS1, DYNC1LI2, ENSG00000171570,
ARSG, XPOT, EML3, DOP1A, XRCC5, OAZ3, AC117394.2, MIR365A, MIR99AHG, AL031123.2, RHOT2, ENSG00000226441, UTP20, WASHC4, TYW1, UCHL5, ARPC5L, ITGB7, RRP12, ATAD2B, ENSG00000223741, HEXD, SPTAN1, MAPK1IP1L, INPPL1,
TOX, DPH1, ENSG00000205822, AC093503.1, LINC02898, DDX6, GIMAP1, LINC02391, ENSG00000260404, DTX1, ALKBH2, CCT8, ZBP1, ENSG00000271418, SGMS1, ATP1B3, LINC01919, IL4I1, PHKA2, LOC105375743, TRAV8-2, ALDH1B1, HLTF, ENSG00000279250, BARD1,
FOSB, MTBP, ENSG00000159216, CYBA, KATNAL2, MIR6853, TAF5L, BFAR, ANKRD13C-DT, SFTA2, LOC100507053, NT5C2, GANC, EEF1A1, ADM, MED27, TMEM18, ENSG00000249996, FAM185A, SLC39A8, UBE3C, ABHD14A-ACY1, PLPP6, SLA2, RAB37,
KTN1, LAS1L, ENSG00000182621, RNU7-60P, PSMD9, FAM8A1, TMEM44, FBN1, HS2ST1, MIR3928, NDEL1, CETN3-AS1, TFAM, ITGAE, ENSG00000236318, USP22, LINC02052, KCTD20, LPXN, ETNK1-DT, PCED1A, SCOC, STRN4, DAGLA, ARMCX5,
PTDSS2, ELMO2, GNL1, CST9, SECISBP2, ENSG00000214439, ENSG00000235775, HEMK1, PAAF1, FAM174B, HMGXB3, PDLIM4, B3GALNT2, RSBN1, ENSG00000254929, AKAP7, MARCHF8, CSDE1, TNC, CCL3-AS1, LYPLAL1, RNF8, DHRS7B, TMED10, PRAME-AS,
CASC18, LINC01523, MEGF8, HDHD3, ARL15, TRAPPC2L, ZNF554, ZNF665, MMS19, PASK, SAMSN1, LRRK2, FBXO28, LYSMD3, LUC7L3, EIF4G1, AC002091.1, SMCHD1, GHRL, SLCO3A1, CAP1P2, EZH1, BLZF1, LOC124900246, ZFHX4-AS1,
ADNP2, GCFC2, MAT2A, DNMT3A, LAIR2, RNVU1-28, ENSG00000229723, RTRAF, ENSG00000238287, SYNGR4, MRPL53, RNASE4, DBR1, RNU6-1301P, ATP6V1B1-AS1, TMEM62, GBA2, AC135371.1, CSK, KRI1, AP1S1, ZSCAN16-AS1, CSF2RBP1, ZNF501, AAAS,
CDK6-AS1, COG4, LINC02363, ENSG00000272195, GPX5, APOOL, UTP25, ZC3H13, GRIN3B, CDYL2, PIGH, NRSN2-AS1, IRF7, VTRNA1-1, AC244197.2, ASH2L, TIPE1, TRIM35, FCRL2, LITAF, ELP3, KCNMA1-AS1, RPAP3, C11orf71, DYNC2H1,
TUBGCP4, CCDC126, KAT6B, LCK, AL672277.1, NUTM1, LRRC57, ENSG00000206828, STAG3L3, MRPS11, H2BC10, AC009495.3, TMEM248, TMEM123, LINC02987, TXNIP, TMEM161B-DT, MIR6871, RPRD1B, TTC24, NAP1L4, ATP6V0A1, GPS1, NRAL, ENSG00000253364,
AGK-DT, AC025754.1, DEF8, AC128709.1, OSBPL9, SCAMP4, BST2, TBCCD1, WDR12, RAB5IF, SLC9D1, RANBP6, MAFA, FAR1, ECHS1, TMEM143, ZFP69B, CCNG2, H2BC11, FXR1, CWF19L2, ZNF3, MTTP, CENPE, ENSG00000248537,
RNY3, ZNF540, NFKBIB, GLYR1, DCAF6, PHTF1, SMPD3, LHPP, PIP4K2B, FUZ, MRPS7, MIAT, MAP4K1, AP001046.1, TMEM42, KLHL20, ZNF350, UBL4A, AC132872.2, ENSG00000236527, SLC25A20, ENSG00000233860, ENSG00000277188, ZBTB25, USP32,
NCOR2, B4GALT4, ZBTB33, ABCA10, RELCH, GIHCG, CD55, HNRNPUL1, STRADA, GCA, TSC22D1, CCR5, PXMP2, UBL5, MFGE8, WARS2-AS1, AC087239.1, PSMA3, SRP54, AC084809.1, RNU7-136P, SLC4A7, LINC02174, SLC35H1, MYEOV,
ENSG00000274874, AC009086.2, AC022784.6, RNU6-1211P, CNTD1, PACSIN2, ANG, LAGE3, TTYH3, ACKR3, ENSG00000234036, UGGT2, UBASH3B, CCDC144CP, COPS5, KDM6A, TNIP3, THAP9, CCNB1, GATM, ENSG00000267751, CALCB, ALDH1A2, PTP4A2, AC008149.1,
VPS33B, CENPM, NEMF, MARCHF10, TSC22D1-AS1, SZRD1, HOMER3, ENSG00000260123, ENSG00000227790, ENSG00000261485, EPSTI1, TAF5, ZNF689, ENSG00000223475, AC013553.3, YARS2, MED12L, NAT10, LRRC71, SUB1, ADCY7, ETV3, TRDMT1, RNF185, RNASE6,
ENSG00000215447, PCDH7, ENSG00000235797, XDH, TRMT6, RNA5SP152, TPM1, LRRC49, ELK4, MICU2, LRRC4, MEMO1, CSTF2, RGS3, KIAA1549L, ARID2, PHF3, BCORL1, ENSG00000282718, TIMM21, MYO1C, TRAJ24, NKAPD1, SYF2, NUBP1,
ANXA4, RAMP1, ENSG00000181135, ENSG00000279584, AC145285.2, BTBD2, PLEKHA2, TREX2, RIC3-DT, CYTH1, PTH2, FERRY3, ZNF181, ZNF79, SPCS1, STX12, ZNF419, ST3GAL1, SLC4A1AP, GPRIN1, RALGAPA1, AHCY, MKNK2, ENSG00000269588, STAT1,
ENSG00000254887, CES2, CWF19L1, ZNF324, ENSG00000268173, AP2S1, XAB2, ENSG00000253320, AC092159.3, C11orf68, AC009950.1, PDXK, FAM217B, GLB1, POLD4, PRR14, LOC101929609, LASP1, LZIC, HCP5, RPS21-DT, CBX5, RNU12, RBM28, WDR91,
LINC02611, AC092068.1, GPR82, Z97198.1, TOX-DT, ENSG00000261496, KCNK12, SNORA74C-1, TLCD3B, GBP6, LINC00427, RPL37A, DUSP19, RN7SKP62, FSIP2, WDR44, ENSG00000234282, CTDSPL, GAPDH, ZFP91, PAM, ENSG00000224372, RAG1, TRAPPC5, AL161668.1,
PRMT2, RNVU1-27, STX16-NPEPL1, LINC01923, ROM1, LPCAT1, TONSL, BRAF, ATP2A3, TMPO-AS1, IL10RA, CEP170, PRKCE, STAT5B, GPX7, MICAL2, BMS1P4, ITGAL, AC005479.2, PEX2, CCL5, PTPN4, ENSG00000258989, HNRNPH1, ENSG00000229052,
RPL7AP83, VWA8, NFASC, AC093503.2, SPEN, RPL35A, S100A11, THAP9-AS1, CLASP1, ENSG00000259079, ENSG00000228801, ENSG00000233529, RCOR2, DNAJA3, RB1-DT, FTO, OCIAD1, CD4, FCRL4, RERG, NPDC1, PC, GDPD5, NSMCE3, CREB3L3,
ENSG00000267422, RIOK2, RGS18, ENSG00000275834, CIAO1, RCBTB2, LINC00494, CCDC69, ATR, PITPNA, HINT3, ENSG00000255663, PTCD3, LNCMB1, RNU6-409P, CTSZ, ENSG00000257818, ENSG00000235944, FRMD4B, RELT, YWHAG, ANKRD2, ZNF345, AL009181.1, SGO1
